Organism: Homo sapiens
Source: DISEASES (Jensen lab), knowledge channel; confidence from 1 to 5

Genes annotated directly (2):
- FGFR2 (fibroblast growth factor receptor 2): confidence 5, MedlinePlus | confidence 4, UniProtKB-KW
- FGFR3 (fibroblast growth factor receptor 3): confidence 5, MedlinePlus | confidence 4, UniProtKB-KW

Genes annotated directly: confidence 4, UniProtKB-KW (24):
- P4HB (prolyl 4-hydroxylase subunit beta)
- ERF (ETS2 repressor factor)
- ASXL1 (ASXL transcriptional regulator 1)
- FREM1 (FRAS1 related extracellular matrix 1)
- TGFBR2 (transforming growth factor beta receptor 2)
- POR (cytochrome p450 oxidoreductase)
- RAB23 (RAB23, member RAS oncogene family)
- CD96 (CD96 molecule)
- TCF12 (transcription factor 12)
- SMAD6 (SMAD family member 6)
- TGFBR1 (transforming growth factor beta receptor 1)
- CYP26B1 (cytochrome P450 family 26 subfamily B member 1)
- ALX4 (ALX homeobox 4)
- EFNB1 (ephrin B1)
- MSX2 (msh homeobox 2)
- SEC24D (SEC24 homolog D, COPII component)
- ZIC1 (Zic family zinc finger 1)
- MEGF8 (multiple EGF like domains 8)
- TWIST1 (twist family bHLH transcription factor 1)
- FGFR1 (fibroblast growth factor receptor 1)
- IL11RA (interleukin 11 receptor subunit alpha)
- SKI (SKI proto-oncogene)
- PPP3CA (protein phosphatase 3 catalytic subunit alpha)
- RECQL4 (RecQ like helicase 4)

Further genes annotated to more specific terms (15):
MYH3, EFTUD2, WDR35, IFT122, TGFB2, TCOF1, IFT43, SF3B4, POLR1D, WDR19, TGFB3, SMAD3, POLR1C, GLI3, DHODH

Term: craniosynostosis
A synostosis that results in premature fusion located in skull.
Identifier: DOID:2340
Synonyms: acrocephaly; Brachycephaly; craniostenoses; Craniostenosis; craniosynostoses; Craniosynostosis, nonsyndromic unicoronal
Parent terms: is a synostosis; is a Craniofacial Abnormalities
Child terms with annotated genes: Loeys-Dietz syndrome (5); cranioectodermal dysplasia (4); Baller-Gerold syndrome (1); Beare-Stevenson cutis gyrata syndrome (1); Muenke syndrome (1); Jackson-Weiss syndrome (1); acrocephalosyndactylia (6); Crouzon syndrome (9)
